Transcription factor: NRF1 (nuclear respiratory factor 1)
Species: Homo sapiens
Database: ChEA3 tissue library, fibroblast
Content: genes co-expressed with the factor in samples of this tissue

Co-expressed genes (300):
CHTOP, GPATCH4, HMGB1P5, HMGB1P20, RP11-90H3.2, ZNF602P, CENPW, RP11-700P18.2, LILRA4, RP11-330M2.4, RP11-124L9.2, FOXP3, RP11-172F4.2, TTF2, CKS1BP3, RFXAP, RP11-552F3.12, TMEM156, ROS1, PTMA, HSFY1, RP11-65E22.2, TOMM40, AC104306.1, GPS2,
GSTM5, ZNF44, RPS19P3, WBP11P1, RP11-643G16.4, HSP90AB2P, RP11-425L10.1, BAIAP3, FBXO40, HMGN2P46, GSPT1, CIAO3, RPL7P11, CTB-47B11.1, GINS3, ZNF589, PSMC5, UBR7, HMGB1P11, SNX31, G2E3, RPL5P29, CTC-559E9.6, RPL5P22, RPL5P5,
PPIAP29, DFFB, KIF22, SKINT1L, PROM2, TMEM236, CLCN2, ENPP3, SUSD1, TBC1D3I, ZNF649, EEF1DP5, DLX3, LRTM2, CCR6, CBX3P9, RP11-364B6.2, FAM86JP, CENPF, RP11-603J24.9, UBOX5, KIF2C, DBF4B, NFATC3, RHOXF2,
RAN, PRC1, GTSE1, NCLN, LY75, ANAPC1P1, KRI1, IMMT, PI4KAP2, SEPTIN7P7, HAUS8, RPS4XP5, CASP14, AKR1D1, TMC2, ANP32B, PIK3CD, SLC24A5, IFT22, SPC24, SYNCRIP, TMT1A, NOC3L, PBK, CCNB1,
YBX1P1, MCM7, DLGAP5, YLPM1, MORN3, KIF20A, PLK1, C16orf95, EMC3-AS1, RPL23P2, SACK1D, MYL6B, FEN1, POLR2C, KIF23, KIF20B, NCAPH, SEC61A2, HOXA3, YBX1P10, ESPL1, TCEAL6, B4GALT2, SPATA31C1, KNL1,
RAET1E, RP4-800G7.2, C21orf58, TACC3, CDCA3, CLSPN, BUB1, ASB16, TRIP13, RAB13, SPAG5, HMGB2, PRR11, LSM7, NUF2, SPRYD4, PHF19, TPX2, SMC4, FANCI, TROAP, ATF4P3, NCAPD2, SEPTIN7P2, CHRNB1,
CENPN, NUSAP1, HMMR, TOP2A, LRR1, CDCA8, ZNF788P, CMSS1, CCDC34, AURKB, HIRIP3, CANT1, CENPE, RPP21, KIF4A, BIRC5, NUP85, FBXW12, JPT2, TIMELESS, RNASEH2A, SMYD4, KLHDC4, CIP2A, RNF121,
MYO19, RNF25, CKS1B, MED30, RRM2, EMG1, TUBB, PIMREG, NCAPG, DDT, SMC2, NUP62, ACSBG1, TUBA1C, KNSTRN, ZSCAN5A, TUBB4B, SHCBP1, RPA1, ITK, ARL6IP1, MKI67, DDX39A, KIF14, BUB1B,
CDC20, STIL, CEP72, CCNF, SNIP1, NFXL1, CEP55, TCOF1, KLRG1, CTD-2026D20.3, RRAD, EXOSC6, BCL2L12, NDC80, GABPB2, CCNB2, CDCA5, CDC6, AACS, UHRF1, SNX15, MND1, CKAP2L, PKMYT1, TUBA1B,
CHAF1B, PTTG1, KIF18B, MTHFD1, MTND4P35, CDKN3, ZMYND10, NOP2, ERCC6L, EZH2, ASF1B, SMC1A, JPT1, CDCA7, PDCD7, CMC2, MPP4, FBL, CENPH, RANBP1, ASPM, KIF15, TRUB2, DNMT1, POLE2,
COX19, ATP8B3, NCAPG2, AP005901.1, POC1A, H2AX, RP11-444E17.6, DTL, CENPI, RUVBL1, KIFC1, CDCA2, ECT2, FAM197Y3, HJURP, NEMP1, NUP93, ZNF696, POLA2, ZNF726, NUGGC, DTYMK, EFTUD2, HROB, COA7,
ANLN, HNRNPAB, TANGO6, CCT5, FAM197Y7, DDIAS, PLAC1, RP4-566D2.1, RACGAP1, MCM4, UBE2T, TSR1, TK1, UBAP1L, RRM1, MAD2L1, DNAH3, SURF6, AC087499.9, PA2G4, CENPO, SGO1, DHX35, SENP1, MRPL24
